Organism: Homo sapiens
Source: Probes & Drugs

Targets (4):
- PTGS2 (prostaglandin-endoperoxide synthase 2): biochemical pActivity 4.92
- PTGS1 (prostaglandin-endoperoxide synthase 1): biochemical pActivity 4.92
- MGLL (monoglyceride lipase): covalent; biochemical pActivity 5.45
- FAAH (fatty acid amide hydrolase): covalent; biochemical pActivity 4.39

Compound: PD135236
